Organism: Homo sapiens
Source: miEAA, NPInter mature

microRNAs (8):
hsa-miR-106a-3p, hsa-miR-106b-3p, hsa-miR-20b-3p, hsa-miR-329-3p, hsa-miR-362-5p, hsa-miR-519d-3p, hsa-miR-526b-3p, hsa-miR-93-3p

microRNA set: CTD-2298J14.1
